# establishment of mitotic spindle localization (GO:0040001)

Organism: Danio rerio
Source: FishEnrichr library GO Biological Process 2018
Set type: genes annotated to a Gene Ontology biological process

Genes (20):
antxr2a bccip diaph2 hoxb1b ift88 nde1 ndel1a ndel1b nusap1 odad3 pafah1b1a pafah1b1b prickle1a prkci rhoab scrib spdl1 vangl2 wnt11 wtip
